Organism: Caenorhabditis elegans
Source: Gene Ontology annotations
Aspect: cellular component
Evidence codes: IBA biological aspect of ancestor; IEA electronic annotation; TAS traceable author statement

Genes annotated directly (2):
- vps-50 (Vps54_N domain-containing protein): part of, TAS PMID:27191843; IEA; IBA
- vps-51 (Vacuolar protein sorting-associated protein 51 homolog): part of, IBA

GO term: EARP complex
A quatrefoil tethering complex required for endocytic recycling.
Identifier: GO:1990745
Parent terms: is a protein-containing complex; part of recycling endosome
